Organism: Pseudomonas aeruginosa PAO1
Source: Gene Ontology annotations
Aspect: molecular function
Evidence codes: IBA biological aspect of ancestor; IEA electronic annotation

Genes annotated directly (1):
- PA2618: enables, IEA; IBA

GO term: arginyl-tRNA--protein transferase activity
Catalysis of the reaction: an N-terminal L-alpha-aminoacyl-[protein] + L-arginyl-tRNA(Arg) = H+ + N-terminal L-arginyl-L-amino acid-[protein] + tRNA(Arg).
Identifier: GO:0004057
Synonyms: arginyl-tRNA protein transferase activity
Parent terms: is a aminoacyltransferase activity; is a catalytic activity, acting on a protein; is a catalytic activity, acting on a tRNA
